Organism: Homo sapiens
Source: Alliance of Genome Resources disease annotations
Evidence codes: IAGP association of genotype and phenotype

Associated genes (1):
- HRG (histidine rich glycoprotein): implicated, IAGP

Disease: thrombophilia due to HRG deficiency
A thrombophilia characterized by decreased histidine-rich glycoprotein (HRG) plasma levels and a tendency to develop thrombosis that has material basis in heterozygous mutation in HRG on chromosome 3q27.3.
Identifier: DOID:0111903
Synonyms: hereditary thrombophilia due to congenital histidine-rich (poly-L) glycoprotein deficiency; hereditary thrombophilia due to congenital HRG deficiency; HRG-RELATED CONDITION; THPH11; thrombophilia due to elevated histidine-rich glycoprotein; thrombophilia due to histidine-rich glycoprotein deficiency
Parent terms: is a autosomal dominant disease; is a thrombophilia
